# 17850661-TableS3

Organism: Homo sapiens
Source: Harmonizome dataset GeneSigDB Published Gene Signatures
Set type: PubMedID
Association: gene-PubMedID associations by PubMedID of publication reporting gene signature
Measurement: association by data aggregation

Genes (126):
GCLM, SEZ6L2, RNASE4, FMO1, SLC25A12, ENTPD5, TNC, CXCL13, RRM2, ITPR1, S100A7, ANG, LAMC2, LGALS8, EPYC, PTHLH, CPM, DIO2, HPGD, LEF1, CDC7, CYB5A, KRT23, C1orf115, WWOX,
LAMB3, MMP9, DLGAP5, ENTPD3, CELSR2, ANP32E, CCDC170, RAI2, TNFSF10, COL9A2, HOXB5, SLC12A8, GATM, GLB1L2, JUP, GPC4, ETV1, PLIN1, LAMA3, LCN2, IQGAP2, SCGB2A2, GREB1, CRIM1, MSMB,
LRP2, G0S2, PYGL, HMGCS2, RHOBTB3, ARNT2, FASN, AURKA, S100A14, CLMN, PPFIBP2, CSE1L, DCAF10, SERPINA5, S100A2, SYNC, ESR1, TUBA3D, TOP2A, ATP6V1B1, TBC1D8B, CDH3, SLC26A2, TYMS, COBLL1,
CST4, GULP1, DACH1, MYBL1, CDK1, SERPINA1, NUPR1, ST6GALNAC5, TCN1, IFI27, MAD2L1, EFNA1, REEP1, SCD, INHBB, PLN, SC5D, SCGB2A1, SERPINB5, FLRT3, GAD1, ZIM2, NLRP2, DST, CDC20,
PRSS2, COL4A6, SCGB1D2, CARTPT, PTGES, AREG, HOXB6, LIMCH1, MANSC1, SERPINA6, TRIM29, RETREG1, KIF2C, ALDH3B2, ESRRG, SOD3, TFPI2, KCNN4, TP63, KPNB1, UST, RGPD2, SASH1, IGHD, RBBP8,
FAM234B

Study: PMID:17850661
Link: http://genesigdb.org/genesigdb/signaturedetail.jsp?signatureId=17850661-TableS3
